Organism: Homo sapiens
Source: Gene Ontology annotations
Aspect: molecular function
Evidence codes: IBA biological aspect of ancestor; IDA direct assay; IEA electronic annotation; IMP mutant phenotype; TAS traceable author statement

Genes annotated directly (2):
- DRD1: enables, IMP PMID:1282671; IDA PMID:2144334; IDA PMID:2168520; IDA (has input GNAS; part of adenylate cyclase-activating dopamine receptor signaling pathway) PMID:33571431; 9 more
- DRD5: enables, IDA (has input GNAS; part of adenylate cyclase-activating dopamine receptor signaling pathway) PMID:37221270; TAS PMID:9457173; IBA; IEA

GO term: dopamine neurotransmitter receptor activity, coupled via Gs
Combining with the neurotransmitter dopamine and activating adenylate cyclase via coupling to Gs to initiate a change in cell activity.
Identifier: GO:0001588
Parent terms: is a dopamine neurotransmitter receptor activity
